HSFY2 (heat shock transcription factor Y-linked 2)
Homo sapiens, ChEA3 tissue library, urinary

Content: genes co-expressed with the factor in samples of this tissue

Co-expressed genes (300):
DEFB109B, GPR79P, AC005779.2, PARP4P3, RP11-98L12.2, RP11-303G3.6, CTC-295J13.3, RP11-404P21.9, RP11-506K19.1, TRGV2, RP11-382B18.5, FAM238A, OR52H2P, TRBV27, ENPP7P1, HCG27, RP11-403P17.5, INHCAP, RFPL1, AC131097.4, RP11-402G3.5, RP11-402G3.3, IFITM4P, PFN1P6, HCG22,
RP11-1221G12.2, DEFB109A, PPP1R2P1, PFN1P4, IDSP1, RPSAP41, GOLGA8M, RP1-37E16.12, CCDC192, MRPL35P3, LGALS9DP, TDH, ANOS2P, RP11-77K12.5, PIK3R6, CTD-2313N18.7, RP11-508N22.9, RPL23AP53, RP11-81A22.5, SIGLEC22P, ANTXRLP1, AC243587.1, HMGN2P5, RP11-403I13.4, ZNF705A,
SPTLC1P1, RP11-472I20.5, AGAP10P, DEFB109D, AC016582.2, TEX21P, NUP210P3, RP11-15B24.3, MIPEPP3, CTD-2207L17.1, ARSLP1, RP11-505K9.4, H3P4, ADAM20P1, RP11-231C14.6, AP002884.2, BMS1P4, PHF24, RP11-123K3.4, PFN1P3, RP11-55J15.2, TRGV5, OR5BK1P, BMS1P21, RSU1P3,
RP13-33H18.1, RP11-236F9.2, AC130709.1, SMURF2P1, FAM90A2P, RP11-903H12.5, RP4-614O4.11, RP11-885B4.2, ULK4P2, RP11-848G14.2, PKD1L3, TRGV1, RP11-12A20.11, RP11-23J9.7, RP11-369J21.13, RP11-529I21.2, BLID, PTCHD3P1, PFN1P8, SPDYE18, ZBTB32, ATE1OSP, RP11-795F19.5, RPL23AP34, RP11-697N18.3,
GLUD1P3, RP11-672F9.1, ZNF512, FAM86HP, RP1-302G2.5, FAM187B2P, BMS1P7, ZNF705EP, MRPS31P4, TSTD3P, RP11-474N8.9, RRN3P2, RP4-777O23.3, AF011889.5, WASHC2FP, CH17-13I23.3, OR7E12P, RP11-145E5.5, CTD-2285G11.1, CTXN2, RP11-266K4.1, SIGLEC16, MBL3P, MBL1P, RNASE4,
TBC1D26, RP11-403I13.9, LA16C-306E5.2, RP5-937E21.8, CSPG4P5, KIZ, RP11-1223D19.2, PGBD4P3, CEP164P1, CHMP4A, RP11-274B21.13, LINC00674, RP11-586K12.13, AL365273.1, CCL27, AC055876.1, RP11-342A23.1, TSSK1B, RP11-756A22.7, RP11-403F21.4, OR8T1P, SVIL2P, RP3-370M22.8, TRGV4, RP11-340E6.1,
BMS1P3, ADAM21, RP11-69H7.2, ULK4P1, RP11-727A23.8, UBE2L2, GLUD1P2, SERTM2, AC023908.1, AC092835.2, RP11-193F5.4, RP3-465N24.5, RP11-295P9.13, RP11-763B22.3, XX-FW81066F1.2, SRP54-AS1, RP11-192N10.2, ZFP90, TPTE2P3, TEX12, RP11-407P15.1, TAS2R12P, FAM86FP, AC018804.6, MISFA,
MICE, CCDC150P1, RPL23AP1, SHISA6, RP11-301M17.1, FAM90A1, NPIPB1P, MYOT, ANG, C3orf86P, RP11-343C2.9, RP11-478C6.2, PPP1R2, CSAG2, RP11-244K5.6, RP11-454P7.3, GPR146, EEF1DP7, RP11-844P9.2, RP11-458D21.5, RP11-574K11.31, REP15, SYNJ2BP-COX16, AC007272.3, AC010547.9,
PTMAP4, STRIP1, OR7E13P, PARGP1, OR2C3, FAM91A3P, RPS10P2, OR5AH1P, VPS11, RP11-84A14.6, SUGT1P1, AC090958.5, RPS21P4, RPS4XP16, AL135791.1, KCNK4, RP11-433C9.3, IGHE, AC213203.1, KLRA1P, AC009120.3, RP5-1173I20.1, RP11-96L14.7, NKAPP1, RP11-58C22.1,
RP11-686G8.1, GCSHP3, AC027682.1, SERGEF, RP11-108M9.5, CHRM1, PGA5, TRGV3, HMGN2P28, RP11-157L3.6, HLA-J, RP11-551L14.8, GS1-259H13.13, KRTAP5-2, RP11-113D6.10, OR52V1P, WASHC2EP, ACYP2, YTHDF3, CTD-2666L21.1, BTNL10P, NKX6-2, RP11-727A23.1, SRD5A2, RPL23AP51,
SULT1A3, CR848007.2, RP11-27I1.4, ZCCHC18, RP11-73B2.6, RP11-643G16.4, RP11-134G8.6, UBE2Q2P6, VIPR2, OR2A1, BTG1P1, RP11-495P10.10, XXBAC-BPG181B23.6, C3orf80, RP11-119D9.4, AC007875.2, MS4A15, ZNRF2P2, RP11-529H20.3, POM121L9P, BMS1P12, RAB44, ZNF550, RNASE3, GJA9,
IFNWP19, TRIOBP, PRSS51, C14orf180, AMY1B, GPR55, ORAI3, RP11-453E17.3, FBXL22, RP11-23J9.6, ST7, RP11-353N4.5, PRR13P2, CYP2G1P, ALX3, NINJ2, NBPF5P, VXN, RPL23AP11, AGAP13P, RP11-574E24.3, RP11-419C5.2, AC144568.4, TIRAP, OR7E47P
